MS4A10 (Homo sapiens): relations recorded in curated interaction databases

MS4A10 interacts with ANKRD13A (BioGRID) [PMID 33961781]; ANKRD13D (BioGRID) [PMID 33961781]; APPL1 (BioGRID) [PMID 33961781]; DSTYK (BioGRID) [PMID 33961781]; HECW2 (BioGRID) [PMID 33961781]; NEDD4 (IntAct/BioGRID) [PMID 33961781, 35044719]; NEDD4L (BioGRID) [PMID 33961781].